# GABRB2

Organism: Homo sapiens
Source: Harmonizome dataset Pathway Commons Protein-Protein Interactions
Set type: interacting protein
Association: protein-protein associations from low-throughput or high-throughput protein-protein interaction data
Measurement: association by data aggregation

gamma-aminobutyric acid (GABA) A receptor, beta 2. The gamma-aminobutyric acid (GABA) A receptor is a multisubunit chloride channel that mediates the fastest inhibitory synaptic transmission in the central nervous system. This gene encodes GABA A receptor, beta 2 subunit. It is mapped to chromosome 5q34 in a cluster comprised of genes encoding alpha 1 and gamma 2 subunits of the GABA A receptor. Alternative splicing of this gene generates 2 transcript variants, differing by a 114 bp insertion. [provided by RefSeq, Jul 2008] (NCBI Entrez Gene Database, 2561)

Genes (19):
TRAK2, UBC, PPP3CA, UBQLN1, GABRG3, GABRA1, GABBR1, GABRA6, GABRA4, GABRB3, GABRG1, NRF1, GABRQ, GABRG2, GABRA2, GABRB1, GABRA3, ARFGEF2, PRKCB

Link: http://www.ncbi.nlm.nih.gov/gene/2561
